# PMC7061741 F2

Organism: Homo sapiens
Source: Enrichr library PFOCR Pathways 2023
Set type: genes read from a pathway figure of a published paper
Resource: https://pfocr.wikipathways.org/

Genes (13):
CAD, LATS1, LATS2, MST1, SAV1, SMAD1, SMAD2, SMAD3, TAFAZZIN, TEAD1, TEAD2, TEAD3, TEAD4

Study: PMC7061741
